TG(18:0/20:3(5Z,8Z,11Z)/20:3n6)
Homo sapiens, Harmonizome dataset HMDB Metabolites of Enzymes

Link: http://www.hmdb.ca/metabolites/HMDB45007
Set type: metabolite
Association: protein-metabolite associations by manual literature curation
Measurement: association by literature curation

Genes (34):
CPT2, APOA1, LIPC, P4HB, LPL, CETP, APOE, MOGAT1, DGAT1, PNLIP, APOC3, CD36, APOB, CEL, APOA4, PNLIPRP2, MTTP, DGAT2, LIPF, PLB1, CES1, CPT1A, MOGAT3, CPT1B, PNPLA3,
PNPLA4, MOGAT2, PNLIPRP1, LIPA, MGLL, SLC27A1, LIPG, LIPE, APOA5
